GO term: cardiac right ventricle formation
Species: Bos taurus
Database: Gene Ontology annotations
Description: The developmental process pertaining to the initial formation of a right cardiac ventricle from unspecified parts.
Identifier: GO:0003219
Parent terms: is a cardiac ventricle formation; part of cardiac right ventricle morphogenesis
Aspect: biological process
Evidence codes: IEA electronic annotation

Genes annotated directly (2):
- HAND1 (heart and neural crest derivatives expressed 1): involved in, IEA
- HAND2 (heart and neural crest derivatives expressed 2): involved in, IEA
